# growth plate cartilage chondrocyte proliferation

Organism: Gallus gallus
Source: Gene Ontology annotations
Aspect: biological process
Evidence codes: IEA electronic annotation; ISS sequence or structural similarity; TAS traceable author statement

The multiplication or reproduction of chondrocytes in a growing endochondral bone, resulting in the expansion of a cell population.

Genes annotated directly (4):
- NPPC (natriuretic peptide C): involved in, IEA; ISS
- ATF2 (activating transcription factor 2): involved in, IEA
- SDC3 (syndecan 3): involved in, TAS PMID:11696438
- CER1 (cerberus 1, DAN family BMP antagonist): involved in, IEA

Identifier: GO:0003419
Parent terms: is a cell population proliferation; part of growth plate cartilage development
